Organism: Homo sapiens
Source: Harmonizome dataset Pathway Commons Protein-Protein Interactions
Set type: interacting protein
Association: protein-protein associations from low-throughput or high-throughput protein-protein interaction data
Measurement: association by data aggregation

Genes (315):
XKRX, DYNLRB1, AHNAK, ATP5F1C, SGO2, SAMD9L, CFAP91, TRABD2A, PADI2, MFHAS1, MATN4, TRAK1, IMMT, IL1B, ACTC1, RFX7, BICRA, ETV6, CBFB, ANLN, HOXA10, ARG1, PHF6, POP4, TRRAP,
ZFHX3, NPR1, ARFGAP1, TENM2, TNFSF18, SNX19, NCOR1, OPHN1, NRDC, WIPF1, ZBTB18, GPR158, SNRPF, SUCLG2, MAP1A, CTR9, CNOT4, CALCOCO2, CKAP4, ABRA, KCNG3, NAV3, SEC11C, RRM1, ZNF541,
PPIP5K2, TUBB6, PLA2G4A, CHAF1B, CEP170, CFL1, LUZP1, CYBA, RBM39, LGALS7B, RAG1, DIRAS2, DDX51, FAF2, TPP1, CTBP1, ARID5B, PFDN2, CLSTN1, CDV3, RUNX2, TRAF3, ERP44, MAGEB10, SACS,
ITGAL, LIMS1, TBL2, PDHA2, ST6GALNAC6, RPS21, PKM, ZNF106, EXOSC1, LRP1B, ZNF703, MRGBP, LNX1, HIRA, FAM117B, CEP55, HSPB1, TNPO1, KALRN, PSMC1, ARID4B, NOMO2, ATM, ZZEF1, SMYD4,
SPATA31H1, SNRPD2, PSMD2, RBM10, FASTKD1, GEMIN5, SMC6, RPP30, DYNC1LI1, USP36, MRTFA, GSK3B, KANK2, DHX58, MYC, DACT1, LBX2, MYO1D, ABCA9, MAGI1, AIFM2, KMT2A, CDK5RAP2, CSMD2, YAF2,
SQOR, SHANK2, TNS2, TPH1, LOX, POLG, SMARCA5, DENND3, CSF1, MIDEAS, IGF2BP2, DNAJB12, ZC3H7B, RPS16, PRRC2A, TMPRSS11A, ZNF740, SUCLG1, NCOR2, SH3RF1, OBSCN, FERMT3, DIP2B, CACNA1G, CENPV,
BPTF, MIB1, ZBTB40, JUN, FN1, HCFC2, PDS5B, HADHB, CDC42EP1, ACACA, H2AZ1, KIAA0319, HNRNPC, TRAF2, SETX, PPA2, RRP1B, XYLT1, KIF12, ELFN1, PREX2, AHNAK2, MAX, LGALS1, QPCTL,
PRKAR1B, CNOT11, SHE, H3-3A, BUB1, CPSF2, TUFM, H2AC4, ETV3, CCM2L, TMEM131L, TNR, EHHADH, KLF10, ERBIN, RAB11FIP5, UQCRFS1, RPRD2, ADNP, TRAP1, TRPM1, FLNA, MAST4, FANCM, FZR1,
FOSL2, EPC1, RBFOX2, DDX47, TXN, POLR3A, MED12L, PALD1, MYO18A, RPL26L1, CYP2U1, HSD17B4, GFPT1, ZNF354B, ALPK3, MRPL14, USP10, SDHA, TUBB3, CNTN5, TRAF1, RIMS2, PRG4, SERPINH1, SYNE1,
NAIP, MAP3K1, FRMPD4, MAP7D1, PML, OTUD4, RBFA, NUP98, INSM1, DNAH8, BRWD1, CAVIN3, SIPA1L3, ZNF586, NPC1L1, UBA52, UBTF, MUC5AC, MCTP2, ATP6V1D, HOXB5, PLEKHH1, FZD10, KIF20B, PLOD2,
PITX2, SBNO2, ABCA1, GTF3C4, AJAP1, IL16, H1-1, CROCC, WDFY3, AP4B1, NFIL3, RALGAPA1, USP48, RPS2, PTBP1, HK1, MAP3K7, NPTX2, ACACB, DUSP15, TAF2, RPS27L, FRMD6, PHF20, H2BC14,
FOXC2, MAP3K5, PSMA3, ADAMTS20, AGPAT1, PCBP2, SMTN, MCF2L2, LCN12, ABCB1, DDX24, KARS1, MUC3A, RUNX1, MCM4, SDF4, AGK, ATP5PO, SLC25A10, RAD50, BRD10, DPM1, DENND6B, TDG, GABRR1,
C4A, TUBA4A, PPP2R3B, MTRF1, UBA1, CLEC11A, ZC3H18, CALD1, PRR11, EP400, PDLIM4, TEX2, CDC26, PGD, BAHCC1

Gene set: TNFRSF18
tumor necrosis factor receptor superfamily, member 18. This gene encodes a member of the TNF-receptor superfamily. The encoded receptor has been shown to have increased expression upon T-cell activation, and it is thought to play a key role in dominant immunological self-tolerance maintained by CD25(+)CD4(+) regulatory T cells. Knockout studies in mice also suggest the role of this receptor is in the regulation of CD3-driven T-cell activation and programmed cell death. Three alternatively spliced transcript variants of this gene encoding distinct isoforms have been reported. [provided by RefSeq, Feb 2011] (NCBI Entrez Gene Database, 8784)
Link: http://www.ncbi.nlm.nih.gov/gene/8784
